Organism: Mus musculus
Source: MSigDB 2026.2.Mm, Mammalian Phenotype Ontology

Members (5):
Fgf10, Mctp1, Six1, Sox2, Tbx10

Set: MP_SMALL_VESTIBULAR_SACCULE
reduced size of the cavity between the semicircular canals and the cochlea of the inner ear
Exact source: MP:0004317
